# abnormal thymus topology

Organism: Mus musculus
Source: Mouse Genome Informatics, Mammalian Phenotype annotations of single-gene genotypes

abnormal position of the primary lymphoid organ that is required for maturation of T cells and secretion of thymosins, hormones that stimulate the development of antibodies

Genes whose perturbation gives this phenotype (12):
- Atg16l1 (autophagy related 16 like 1): Atg16l1<tm1a(EUCOMM)Wtsi>/Atg16l1<tm1a(EUCOMM)Wtsi>
- B9d2 (B9 protein domain 2): B9d2<tm1a(EUCOMM)Wtsi>/B9d2<tm1a(EUCOMM)Wtsi>
- Brd2 (bromodomain containing 2): Brd2<em1(IMPC)Wtsi>/Brd2<em1(IMPC)Wtsi>
- Cfap53 (cilia and flagella associated protein 53): Cfap53<em1(IMPC)Wtsi>/Cfap53<em1(IMPC)Wtsi>
- Col4a2 (collagen, type IV, alpha 2): Col4a2<em1(IMPC)Wtsi>/Col4a2<em1(IMPC)Wtsi>
- Gas2l2 (growth arrest-specific 2 like 2): Gas2l2<tm1a(KOMP)Wtsi>/Gas2l2<tm1a(KOMP)Wtsi>
- H13 (histocompatibility 13): H13<tm1b(KOMP)Wtsi>/H13<tm1b(KOMP)Wtsi>
- Morc2a (microrchidia 2A): Morc2a<em1(IMPC)Wtsi>/Morc2a<em1(IMPC)Wtsi>
- Prmt7 (protein arginine N-methyltransferase 7): Prmt7<tm1a(EUCOMM)Wtsi>/Prmt7<tm1a(EUCOMM)Wtsi>
- Psph (phosphoserine phosphatase): Psph<tm1a(EUCOMM)Hmgu>/Psph<tm1a(EUCOMM)Hmgu>
- Sh3pxd2a (SH3 and PX domains 2A): Sh3pxd2a<tm1b(EUCOMM)Wtsi>/Sh3pxd2a<tm1b(EUCOMM)Wtsi>
- Tulp4 (TUB like protein 4): Tulp4<tm1a(KOMP)Wtsi>/Tulp4<tm1a(KOMP)Wtsi> PMID:38115643

Identifier: MP:0013936
Parent terms: is a abnormal thymus morphology
